Organism: Mus musculus
Source: Mouse Genome Informatics, Mammalian Phenotype annotations of single-gene genotypes

Genes whose perturbation gives this phenotype (1):
- Awat2 (acyl-CoA wax alcohol acyltransferase 2): Awat2<em1Akih>/Awat2<em1Akih> PMID:34113821

Further genes annotated to more specific terms (1):
Fign

Phenotype: enlarged Meibomian gland
increased size of the meibum-secreting modified lobulated sebaceous glands located at the rim of the eyelids inside the tarsal plate
Identifier: MP:0013386
Synonyms: enlarged tarsal gland; increased meibomian gland size; increased tarsal gland size
Parent terms: is a abnormal Meibomian gland morphology
Child terms with annotated genes: Meibomian gland hypertrophy (1)
